GO term: L-threonylcarbamoyladenylate synthase activity
Species: Canis lupus familiaris
Database: Gene Ontology annotations
Description: Catalysis of the reaction: L-threonine + hydrogencarbonate + ATP = L-threonylcarbamoyladenylate + diphosphate + H2O.
Identifier: GO:0061710
Parent terms: is a nucleotidyltransferase activity
Aspect: molecular function
Evidence codes: IBA biological aspect of ancestor; IEA electronic annotation

Genes annotated directly (1):
- YRDC (yrdC N6-threonylcarbamoyltransferase domain containing): enables, IEA; IBA
